Pathway: STAT3 nuclear events downstream of ALK signaling
Species: Rattus norvegicus
Database: Reactome, Enrichment Map gene sets
Identifier: R-RNO-9701898.1
Note: members projected from human orthologs

Genes (5):
Ep300 Hdac1 Hdac2 Hdac3 Stat3
